13-lipoxin reductase activity
Homo sapiens, Gene Ontology annotations

Catalysis of the reaction: 15-oxo-(5S,6R)-dihydroxy-(7E,9E,11Z,13E)-eicosatetraenoate + NADH + H+ = 15-oxo-(5S,6R)-dihydroxy-(7E,9E,11Z)-eicosatrienoate + NAD+.

Identifier: GO:0036185
Parent terms: is a oxidoreductase activity, acting on the CH-OH group of donors, NAD or NADP as acceptor
Aspect: molecular function
Evidence codes: ISS sequence or structural similarity

Genes annotated directly (1):
- PTGR1 (prostaglandin reductase 1): enables, ISS
